# panniculitis

Organism: Homo sapiens
Source: Harmonizome dataset DISEASES Text-mining Gene-Disease Association Evidence Scores
Set type: disease
Association: gene-disease associations from automated text-mining of biomedical literature
Measurement: association by text-mining

Genes (70):
TIA1, PSMB8, SERPINA1, CIDEC, NCAM1, GZMB, PRF1, CD68, IFNB1, PNLIP, AGPAT2, BSCL2, CAVIN1, PLIN1, GATA2, CD4, IL1RN, CD7, CD5, ZMPSTE24, RECQL5, MLLT1, IL2, KAT8, TRIM25,
STX11, HECA, LEP, HOPX, MED28, LYZ, AKT2, POMC, MRS2, ITGAX, ELANE, MX1, PLAUR, TARP, TNFRSF8, DYNLT1, S100A9, TNFRSF1B, ALK, AGL, CDIPT, CD2, PEPD, TNF, BANF1,
GNAQ, FRZB, LIPC, CRP, CAV1, ABCC6, ASRGL1, CFP, LMNA, CD79A, SUMF2, INS, C1S, FOXL2, SERPINF2, IRS1, TNFRSF1A, LPL, IL2RA, INSR
